Increased muscle glycogen content
Homo sapiens, Human Phenotype Ontology gene annotations

An increased amount of glycogen in muscle tissue.

Identifier: HP:0009051
Parent terms: is a Abnormal muscle glycogen content
Child terms with annotated genes: Glycogen accumulation in muscle fiber lysosomes (2); Increased sarcoplasmic glycogen (2)

Genes with this phenotype in their diseases (11):
- ENO3 (enolase 3): Glycogen storage disease due to muscle beta-enolase deficiency (ORPHA:99849, frequent); glycogen storage disease due to muscle beta-enolase deficiency (OMIM:612932)
- GAA (alpha glucosidase): glycogen storage disease II (OMIM:232300, 1/1)
- PHKG1 (phosphorylase kinase catalytic subunit gamma 1): Glycogen storage disease due to muscle phosphorylase kinase deficiency (ORPHA:715, frequent)
- MT-TE (mitochondrially encoded tRNA glutamic acid): Mitochondrial myopathy with reversible cytochrome C oxidase deficiency (ORPHA:254864, very frequent)
- ATP2A2 (ATPase sarcoplasmic/endoplasmic reticulum Ca2+ transporting 2): Rhabdomyolysis 2 (OMIM:621236, 1/1)
- TRMU (tRNA mitochondrial 2-thiouridylase): Mitochondrial myopathy with reversible cytochrome C oxidase deficiency (ORPHA:254864, very frequent)
- PHKB (phosphorylase kinase regulatory subunit beta): glycogen storage disease IXb (OMIM:261750)
- PHKA1 (phosphorylase kinase regulatory subunit alpha 1): glycogen storage disease IXd (OMIM:300559, 1/1); Glycogen storage disease due to muscle phosphorylase kinase deficiency (ORPHA:715, frequent)
- PFKM (phosphofructokinase, muscle): Glycogen storage disease due to muscle phosphofructokinase deficiency (ORPHA:371, very frequent); glycogen storage disease VII (OMIM:232800, 2/2)
- MSTO1 (misato mitochondrial distribution and morphology regulator 1): Mitochondrial myopathy-cerebellar ataxia-pigmentary retinopathy syndrome (ORPHA:502423, frequent)
- PYGM (glycogen phosphorylase, muscle associated): Glycogen storage disease due to muscle glycogen phosphorylase deficiency (ORPHA:368, very frequent)

Further genes annotated to more specific terms (2):
PHKA2, PHKG2
